Pathway: Clathrin-mediated endocytosis
Species: Rattus norvegicus
Database: Reactome, Enrichment Map gene sets
Identifier: R-RNO-8856828.1
Note: members projected from human orthologs

Genes (137):
Aak1, Actr2, Actr3, Adrb2, Agfg1, Agtr1, Amph, Ap2a1, Ap2a2, Ap2b1, Ap2m1, Ap2s1, Apob, Areg, Arf6, Arfgap1, Arpc1a, Arpc2, Arpc3, Arpc4, Arpc5, Arrb1, Arrb2, Avp, Avpr2,
Bin1, Btc, Cbl, Cd3d, Cd3g, Cd4, Cftr, Chrm2, Clta, Cltb, Cltc, Cops2, Cops3, Cops4, Cops5, Cops6, Cops7a, Cops7b, Cops8, Dab2, Dnajc6, Dnm1, Dnm2, Dnm3, Dvl2,
Egf, Egfr, Epn1, Epn2, Eps15, Eps15l1, Ereg, Fcho1, Fcho2, Fnbp1, Fnbp1l, Fzd4, Gak, Gapvd1, Gps1, Grb2, Grk2, Grk3, Hbegf, Hgs, Hip1, Hip1r, Hspa8, Igf2r, Il7r,
Itsn1, Itsn2, Ldlr, Ldlrap1, Lrp2, M6pr, Necap1, Necap2, Nedd8, Ocrl, Pacsin1, Pacsin2, Pacsin3, Picalm, Pik3c2a, Pip5k1c, Rab5a, Rab5b, Rab5c, Reps1, Reps2, Rps27a, Scarb2, Sh3gl1, Sh3gl2,
Sh3gl3, Sh3kbp1, Slc18a3, Slc2a8, Snap91, Snx18, Snx9, Stam, Stam2, Ston1, Ston2, Synj1, Synj2, Syt1, Syt11, Syt2, Syt8, Syt9, Tacr1, Tf, Tfrc, Tgfa, Tgoln2, Tor1a, Tor1b,
Trip10, Ubb, Ubbl1, Ubc, Ubqln1, Ubqln2, Vamp2, Vamp3, Vamp4, Vamp7, Vamp8, Wnt5a
